Organism: Homo sapiens
Source: Enrichr library HMDB Metabolites
Set type: enzymes and proteins linked to a metabolite
Resource: http://www.hmdb.ca/downloads

Genes (99):
KMT5B, RSAD1, METTL1, PCMT1, SETDB2, TPMT, PRMT5, DNMT3L, TRMT13, DNMT3A, CARM1, SETD2, RSAD2, SETMAR, ASH1L, TRMT1, PEMT, ICMT, DNMT3B, SLC25A26, NSUN3, LIAS, FTSJ3, SETD1B, PNMT,
KMT5C, SMYD3, SETD7, DOT1L, EHMT1, SETDB1, GNMT, CBS, CDKAL1, TRDMT1, KMT2B, KMT2A, DNMT1, NSUN2, NNMT, FBL, METTL15, RNMT, MEPCE, TRMT11, ELP3, SETD1A, AHCYL2, SUV39H2, EHMT2,
AHCY, MTR, DPH5, TRMT61A, EZH2, NSUN7, MAT2A, KMT5A, TYW2, LCMT2, COMT, ASMTL, ASMT, NSD1, NSD3, TFB1M, FTSJ1, NSUN5, KMT2E, TARBP1, NSUN4, MOCS1, COQ3, INMT, MTRR,
TYW1, KMT2C, TRMT5, NSUN6, EZH1, TFB2M, MAT1A, AS3MT, METTL15P1, CDK5RAP1, AMD1, GAMT, MAT2B, AHCYL1, SUV39H1, TRMU, METTL3, NSUN5P2, TYW3, KMT2D, COQ5, MRM2, HNMT, NSD2

Gene set: S-Adenosylmethionine (HMDB01185)
